Transcription factor: ZNF865 (zinc finger protein 865)
Species: Homo sapiens
Database: ChEA3, ARCHS4 co-expression library
Content: the 300 genes whose expression follows the factor's most closely across public RNA-seq samples

Co-expressed genes (300):
CIC, PRR12, SCAF1, FBRS, FBRSL1, ERF, PPP1R9B, PPP6R1, TMEM259, SBNO2, GNB2, ZBTB7B, MED25, PPP1R12C, CSNK1G2, REXO1, INTS1, GRK2, OGFR, EHBP1L1, PKN1, NCOR2, ZNF787, PRRC2A, PCNX3,
WDTC1, PRKACA, U2AF2, TNRC18, BTBD2, KLF16, CTDNEP1, BAG6, SLC2A4RG, CAPN15, BCL9L, ZYX, PBX2, SF3A2, ZMIZ2, DNM2, PITPNM1, DCAF15, MARK2, IRF2BP1, DVL1, ATXN7L3, ANAPC2, SBF1, MAP3K11,
UPF1, NACC1, SCRIB, LENG8, PTPN23, PRKCSH, KMT2B, INPPL1, GNAI2, ARHGDIA, PNPLA6, GRINA, ZDHHC8, RAVER1, ZNF598, RXRA, SH3BP5L, HNRNPUL1, FBXL19, TLE5, TNK2, MAP7D1, TGFB1, SNRNP70, VASP,
MBOAT7, SH3BP1, MINK1, RAB35, LRP10, CSK, CENPB, ABHD17A, PACS1, ARAP1, EFHD2, TFE3, CLASRP, TAOK2, AKT1S1, RPS6KA4, GSK3A, RARA, MAP2K2, SF1, MLLT1, STRN4, MLLT6, PXN, PGAP6,
NELFB, SYMPK, ATP6V0C, UBALD1, SART1, SEPTIN9, ULK1, NBEAL2, NUCB1, ATN1, PLEKHM2, DGKZ, ARHGEF1, REPIN1, FMNL1, ATXN2L, RNF44, PPP1R18, MIB2, CHERP, GMIP, CLUH, MEF2D, MOGS, TYK2,
TRAF7, SKI, EML3, CARM1, MYO9B, RAB43, CNOT3, SPI1, NADK, EPN1, WAS, MAZ, NEURL4, GRK6, CLCN7, ZDHHC18, NDOR1, STK11, LASP1, ARHGEF2, HDAC7, MKNK2, RAPGEF1, SDF4, MBD6,
SZRD1, PKD1P1, RAB1B, ARFGAP1, LMF2, XAB2, AKT1, SLC4A2, MTA1, PIP5K1C, DENND4B, ELF4, CPSF1, DHX34, SIPA1, ABCA7, HCFC1, PHC2, HDAC10, MAFK, MAPK8IP3, SUN2, XPO6, RAB5C, IMPDH1,
MED15, STAT6, ARRB2, CHMP4B, ESRRA, INF2, LRCH4, UBALD2, ARHGEF18, WIZ, CAPNS1, TOR4A, PLXNB2, TCIRG1, IRAK1, FLII, KDM5C, CIZ1, INO80E, GIGYF1, ABTB1, MGAT4B, PHRF1, CRTC2, RAI1,
DGCR2, SMG5, KMT2D, GIT1, MAPKAPK2, POLRMT, SRRM2, NOP53, HNRNPL, SHKBP1, USP19, CHPF2, ANKRD52, MAP2K7, PARP10, SETD1A, PIEZO1, CTDSP1, TRIM8, STK40, RPL28, CLPTM1, GATAD2A, TKT, ZC3H7B,
ANXA11, TRIM28, AGRN, KLF13, WDR81, CEBPB, CAMTA2, AP2A1, CPTP, GAK, POM121, CSNK1D, UBTF, RIN3, SF3A1, CEP170B, ZFAND3, UBE2M, ITPK1, ZNF777, SUPT6H, ARHGAP45, PRPF19, TNFRSF1A, DNAJC5,
SECTM1, HSF1, MYH9, ACIN1, ACTN4, SREBF1, ARHGAP4, TBC1D10B, ZSWIM8, PNPLA2, HIRA, R3HDM4, HNRNPUL2-BSCL2, DAZAP1, APH1A, TEPSIN, GPSM3, ZNF358, PCBP1, ZNF768, PLEC, SREBF2, DUS1L, MGRN1, CANT1,
FURIN, ABCD1, SAP25, ATP13A1, CPSF7, SLC38A10, TLN1, ZNF316, CYBA, NFAM1, FAM193B, ENGASE, AP5B1, LDB1, SLC16A3, NFE2L1, SEC16A, SRCAP, ZNF512B, EEF2, TBKBP1, KIAA2013, SLC12A9, MIDN, IQSEC1
